PMC8519939-41525 2021 248 MOESM5 ESM.xlsx-NFE2L2 V2-Ensemble Gene ID NFE2L2
Homo sapiens, Enrichr library Rummagene transcription factors

Study: PMC8519939
Set type: gene sets mined from supplementary tables of open-access papers
Resource: https://rummagene.com/

Genes (427):
ABCB6, ABCC2, ABHD4, ACKR3, ACOT11, ACP7, ACVRL1, ADAMTS12, ADRA1A, AGT, AIFM2, AKR1B1, AKR1B10, AKR1B15, AKR1C1, AKR1C2, AKR1C3, AKR1C4, ALB, ALDH3A1, ALDH3A2, ALDH7A1, AMBP, ANKS6, ARHGAP28,
ARHGAP8, ASF1A, ASIP, ASNS, ATP5MC3, ATPAF1, AXIN2, B4GALNT1, BCAN, BCAS1, BCAT1, BCL2L11, BRINP3, BRIP1, C1S, CALCA, CAMK1, CAMK1G, CAMKK1, CBR1, CBR3, CBS, CCDC138, CCL17, CCND3,
CD101, CDC45, CDH12, CDKN2A, CDKN2B, CEACAM21, CFAP97, CFI, CHAC1, CHRDL2, CIB4, CKAP4, CNTNAP5, CPLX1, CPLX2, CPN1, CPXCR1, CRTAP, CSTA, CXCL12, CYCS, CYLC2, CYP4F11, CYP4F12, CYP4F2,
CYP4F3, CYP8B1, DBF4, DDC, DDX43, DEFB1, DEFB119, DGKG, DHFR, DHFR2, DIPK1A, DMD, DNAH8, DPPA2, DRD5, ECM2, ECPAS, EFCAB11, EFCAB14, EIF1AX, EIF1AY, EIF2S2, ELAPOR1, ELAVL1, EMP2,
ENTPD6, EPHX1, ESCO2, ESR2, ETNPPL, F2RL2, F5, FAM167B, FASLG, FAT3, FECH, FERMT1, FGA, FGF7, FGG, FGL1, FLT1, FNDC9, FTH1, FTH1P19, FTHL17, FTL, FUT1, FXYD7, FZD7,
G6PD, GAS2, GAS7, GCKR, GCLC, GCLM, GCNT3, GGA2, GLA, GLP2R, GNE, GOT1L1, GPC1, GPCPD1, GPNMB, GPR135, GPR174, GPT2, GPX2, GRM5, GRPR, GSR, GSTA1, GSTA2, GSTA3,
GSTA5, HAO1, HDAC9, HECW1, HGD, HIGD1B, HJURP, HLA-DOA, HLA-DOB, HLA-DQB1, HLA-DQB2, HMOX1, HPDL, HPN, HRG, HRK, HSPB3, HTATIP2, HVCN1, HYAL4, HYDIN, ICMT, IDE, IDH1, IGFBP3,
IL10, IL17A, IL18R1, IL3RA, IMPACT, IQGAP2, ITGB8, JAKMIP3, JDP2, KCNE4, KCNQ2, KIAA0040, KIAA0232, KIAA0319, KIF5C, KIT, L1CAM, L3HYPDH, LANCL3, LCN2, LEF1, LEP, LILRA5, LOXL3, LRP8,
LRPPRC, MACC1, MAFG, MAP2, MARS1, MC2R, MCM10, MCM3, MDFIC, ME1, MED29, MELTF, METAP2, METTL3, MGST1, MMP7, MOG, MPP3, MPPED2, MRAP2, MRO, MTBP, MTHFD2, MUC5AC, MYL2,
NAP1L1, NAV2, NCF2, NDUFC2, NDUFC2-KCTD14, NEDD4, NEIL3, NFE2L2, NINJ2, NLN, NQO1, NQO2, NR0B1, NR1I2, NRCAM, NRG4, NSD2, NT5DC1, NUMBL, NUPR1, NUTF2, OR10H3, OR10H4, OR56B1, OR6K2,
ORC1, OSCAR, OSGIN1, OSTF1, P2RY6, PA2G4, PALLD, PANX2, PARL, PATJ, PCK2, PCSK6, PCSK9, PDE6B, PDZK1, PDZK1P1, PEG3, PFN2, PGD, PHGDH, PHLDB1, PIP, PIR, PLXND1, POM121L12,
POU3F3, PPAT, PPFIA2, PPIA, PPIF, PRG4, PRR36, PRR5, PRSS38, PRSS53, PSAT1, PTDSS2, PTGR1, PTPMT1, PTPRD, PTPRZ1, RAB15, RAB42, RABL3, RDM1, REEP1, REPS2, RESP18, RET, RFX4,
RHBDL3, RIMKLA, RNF212, RPL22L1, RRM2, RTKN2, SCARA3, SCUBE1, SDS, SEMA3G, SERPINA12, SF1, SFN, SFTPA1, SFTPA2, SHISA2, SHMT1, SIAE, SLC15A1, SLC1A4, SLC2A4, SLC2A9, SLC47A1, SLC47A2, SLC48A1,
SLC5A11, SLC6A6, SLC7A11, SLCO2B1, SLCO4C1, SLF2, SMAD9, SMC5, SMG6, SMIM22, SMPX, SNTG1, SPACA1, SPART, SPN, SPP1, SPPL2B, SPTB, SQSTM1, SREBF1, SRGN, SRI, SRXN1, ST8SIA2, STAT4,
STC2, STXBP5L, STYK1, SUB1, SULT1E1, SUV39H2, SYK, TALDO1, TDO2, TECRL, TERT, TET1, TEX19, TF, TFRC, TKT, TLR4, TM4SF20, TM9SF3, TMEM174, TMEM18, TMEM237, TMEM64, TNFRSF11B, TNFSF15,
TNIP3, TP73, TPD52L1, TPPP3, TREX1, TRIM29, TRIML2, TSKU, TSPAN7, TXNRD1, TXNRD3, TYR, UBE2D1, UBE2N, UBE2NL, UBXN10, UCHL1, UGDH, UGT1A1, UGT1A10, UGT1A3, UGT1A4, UGT1A5, UGT1A6, UGT1A7,
UGT1A8, UGT1A9, UNKL, VEGFD, VIL1, VPREB1, VSIG1, VTN, WDHD1, WDR87, WNT11, XYLB, ZC3H12D, ZNF143, ZNF326, ZNF367, ZNF486, ZNF506, ZNF679, ZNF722, ZNF735, ZNG1A, ZNG1B, ZNG1C, ZNG1E,
ZNG1F, ZSWIM6
